Gene list: Dystonia 16
Species: Homo sapiens
Database: Enrichr library Rare Diseases AutoRIF ARCHS4 Predictions
Set type: genes associated with a disease
Resource: https://amp.pharm.mssm.edu/geneshot/

Genes (200):
AARS1, AHCY, ALDOA, ASNS, ATAD3A, ATIC, ATP5F1B, ATXN2L, BYSL, C1QBP, CAD, CARM1, CBS, CBX2, CCDC86, CCT3, CCT4, CCT7, CD320, CDC20, CDC25A, CDCA5, CDK16, CDT1, CHAF1A,
CHERP, CLUH, CTB-50L17.10, CTPS1, DAZAP1, DDX54, DHCR7, DHX37, DNAJC11, E2F1, EEF1G, EEF2, EHMT2, EIF3B, EIF3C, EIF3D, EIF3G, EIF3I, EIF4EBP1, EIF4H, ELAC2, ENO1, ERI3, ESPL1, FANCI,
FARSA, FASTKD4, FBL, FBXL19, FKBP4, FOXRED2, GAPDH, GARS1, GART, GCN1, GEMIN4, GOT2, GRWD1, GTF3C2, HASPIN, HCFC1, HDGF, HNRNPAB, HNRNPL, HSP90AB1, HSPA9, IARS1, ILF2, ILF3, IMPDH2,
INCENP, IPO4, KHSRP, KIF22, KIFC1, LARP1, LETM1, LMNB2, LONP1, MARS1, MAZ, MCM2, MCM3, MCM4, MCM5, MCM7, MDC1, MDH2, MLF2, MLST8, MRPL12, MRPL37, MRPL4, MRPS2, MRPS34,
MYBBP1A, MYBL2, NCAPD2, NCAPG2, NLE1, NME2, NOC2L, NOLC1, NONO, NOP2, NPM3, ORC1, PA2G4, PAICS, PARP1, PDCD11, PES1, PFAS, PGAM1, PGAM5, PHB1, PHGDH, PLK1, POLD1, POLD2,
POLE, POLRMT, PPM1G, PPP5C, PRMT1, PRPF19, PRRC2A, PSAT1, PSMD3, PTBP1, PWP2, PYCR1, RAC3, RANGAP1, RCC1, RCC2, REXO4, RNF187, RNPS1, RPL12, RPL14, RPL7A, RPL8, RPLP0, RPS10,
RPS17, RPS2, RPS2P5, RRP1B, RUVBL2, SF3B3, SFXN1, SGTA, SHMT2, SLC1A5, SLC3A2, SMARCA4, SMG5, SMPD4, SND1, SNRPA, SNRPB, SNU13, SRM, SSRP1, STIP1, TCF3, TCOF1, THOP1, TOMM20,
TOMM40, TONSL, TPI1, TRAP1, TRIM28, TSR1, TTLL12, TUBG1, TUFM, U2AF2, UBA2, UBE2S, URB2, USP39, USP5, VARS1, VDAC1, VDAC2, WDR4, WDR5, YARS1, YWHAE, ZMYND19, ZNF598, ZNF763
